Compound: formaldehyde
Species: Homo sapiens
Database: DSigDB
Evidence: text mining of abstracts

Genes named with it (191):
- ALDH1A1: PMID 21089696, 21089696, 23295229, 23295229, 21888658, 24596390
- PRRT2: PMID 23689279, 22303581, 21428986, 22054645, 23426889, 22761303
- MMP2: PMID 20452393, 20452393, 24481098, 24481098, 24899319, 24202437
- TNF: PMID 22461198, 23086656, 24278557, 20034801, 20226236, 22292909
- NFKB2: PMID 20526271, 23570504, 23627149, 20007975, 20853680, 22178470
- TENM1: PMID 24246706, 22495372, 22105477, 21271612, 21896994, 24742565
- MALAT1 (metastasis associated lung adenocarcinoma transcript 1): PMID 24202268, 22082510, 21597172, 21226460, 20708774, 21463512
- TBX1: PMID 20371945, 21320794, 19955613, 24134403, 24052859, 23323677
- EGFR: PMID 21886904, 23618693, 20607659, 22912354, 24398248, 21715573
- F3: PMID 20429580, 23131413, 23229080, 20392128, 24534539, 24305267
- CNR1: PMID 24494683, 24725243, 21911208, 19961936, 22548457, 22201038
- IL10: PMID 21791113, 23394524, 20409773, 20409773, 24964615, 21939182
- ACKR5: PMID 21907259, 21907259, 21972524, 23594194, 22484645, 21600192
- CYLD (CYLD lysine 63 deubiquitinase): PMID 19902238, 21557612, 22103208, 22265600, 21619875, 24974800
- CD4: PMID 22539147, 23905093, 24052888, 23500782, 22395511, 20546866
- CXCR1: PMID 23436281, 23447469, 22613148, 21655580, 21755083, 23903349
- EREG: PMID 20025868, 19525133, 23108705, 23841222, 22504964, 22220518
- HSD17B6: PMID 22803391, 20516592, 21169366, 21144815, 19875438, 24102391
- PTGS1: PMID 22446129, 22448618, 21163367, 20433387, 24476225, 23414519
- HCRTR1: PMID 24685412, 22906776, 22906776, 22922083, 21145791, 24125787
- KRT6B (keratin 6B): PMID 21972530, 23450771, 24161956, 23415491, 21473574, 23515497
- CA3: PMID 23614988, 22564862, 23264762, 20359438, 23234414, 23507995
- HBA1: PMID 24034566, 21855576, 21647958, 22688293, 20368050, 20726912
- PIK3CD: PMID 24262879, 23450128, 25027743, 24739824, 21303542, 24771047
- CFD: PMID 22030272, 24262306, 21683728, 20450633, 21295624, 23146738
- IGFBP1: PMID 23297572, 22028835, 22028835, 24604317, 24604317, 21493018
- MAOB (monoamine oxidase B): PMID 22678415, 24412580, 20557421, 24673426, 20148560, 20148560
- DECR1: PMID 24879127, 20833259, 21553396, 22558466, 23220038, 21168333
- HSD17B1: PMID 20150367, 24864242, 22119814, 23826410, 24743520, 23216644
- BRCA1: PMID 24040995, 20593485, 20041308, 24244522, 21839586, 21677381
- GRIN2B: PMID 22420360, 22003303, 20005040, 22233892, 20401359, 20965739
- PTEN: PMID 21878536, 21846942, 22105477, 20730566, 24305714, 20930614
- CDH2 (cadherin 2): PMID 23924550, 22574078, 22144831, 24845429, 21975680, 21975680
- SOD1: PMID 24879127, 20930466, 21166653, 21151530, 24279609, 23826341
- OPRM1: PMID 21163334, 20696145, 21170563, 20727387, 24492481, 20663033
- JUP: PMID 21454059, 22081130, 23664790, 23724459, 21378135, 19947665
- IL13: PMID 21593581, 22323906, 23387407, 21546028, 21742965, 23160152
- CYCS: PMID 24059586, 20214572, 21261675, 20472054, 20837173, 22542418
- CBX8: PMID 23607341, 23609961, 24780597, 23357567, 23357567, 21761939
- LNPEP: PMID 20661132, 20807574, 24619753, 22482085, 22611048, 23580894
- BBS9: PMID 21689822, 20403631, 21563690, 23097069, 22242424, 20542116
- IL6: PMID 21396814, 23082150, 22856259, 24278302, 23168489, 22196041
- ACHE: PMID 23434223, 20460870, 23298666, 20359528, 21425688, 20158255
- PHETA1: PMID 23860845, 23248280, 23975282, 24873039, 23888054, 24532369
- P2RY2: PMID 20648657, 21897636, 20879067, 24120766, 24120766, 24792822
- DNER: PMID 23727657, 22226716, 24266169, 20580490, 21872983, 23765954
- TBCA: PMID 23542162, 21986230, 21277888, 20157785, 23421753, 22054645
- KRT19: PMID 23456592, 23739299, 21591337, 24860692, 22988353, 22988353
- HPD: PMID 20549541, 20056705, 22734851, 21738670, 20484380, 22696433
- TYRP1: PMID 24057193, 20005040, 24172941, 21912888, 24262879, 25025056
- TP53: PMID 19950227, 22967087, 22319239, 23360043, 21034499, 21790244
- COX8C: PMID 20887749, 20127283, 20521385, 23215696, 22960431, 21132813
- PI3: PMID 20205427, 21314094, 23303750, 21213372, 21766880, 21303542
- HSPA4: PMID 21972530, 24447452, 24049535, 22022485, 20218676, 22116683
- DDR2: PMID 20185951, 20204200, 19823860, 23079923, 22488162, 19932530
- ALDH3A1: PMID 20466639, 23346903, 21251908, 21229876, 24316006, 22198153
- F9: PMID 22213217, 21806031, 22344399, 24678687, 24650611, 20306283
- DES: PMID 22317894, 21855576, 23029287, 20224105, 24026958, 21425554
- B3GAT1: PMID 20653942, 20849939, 20854225, 23177733, 20035249, 23978562
- NSG1: PMID 23757038, 23695569, 19787414, 22219645, 21802012, 20686121
- NDUFA5: PMID 21276780, 22651966, 23989158, 24580848, 24100328, 22104369
- NONO: PMID 24685412, 22922083, 20554879, 21528938, 22563443, 22805786
- RHO (rhodopsin): PMID 21454059, 24246812, 24891943, 24379013, 24217249, 24217249
- CD53: PMID 23609598, 24038859, 23607341, 21228923, 20013310, 20102602
- POMC: PMID 21300038, 24518552, 21723867, 21463663, 21380811, 22450373
- LOX: PMID 21870520, 23668325, 24906560, 20363745, 22923173, 23651769
- KDM1A (lysine demethylase 1A): PMID 23516587, 21142040, 21510664, 24715612, 22433969, 21925481
- GSTK1: PMID 20944411, 21360194, 22742413, 23007392, 21877223, 23749766
- CYP2B6: PMID 22215968, 21080678, 24302623, 20061389, 23186213, 22927409
- KRT7: PMID 20802299, 22119824, 21965832, 21348893, 20666335, 24845429
- IL4: PMID 21742965, 23160152, 22348538, 19904815, 19904815, 23391568
- PPT1: PMID 21385982, 20879991, 23514787, 21071356, 23754308, 21547684
- ALDH7A1: PMID 22852552, 20207735, 21338592, 19720116, 24884441, 21704546
- INS: PMID 21375804, 20435066, 22024024, 24375905, 20226514, 22678898
- ERBB2 (erb-b2 receptor tyrosine kinase 2): PMID 21339180, 22523206, 22495372, 22893391, 20607659, 20661132
- HMGN4: PMID 21405119, 21905639, 22583126, 22517053, 24937233, 21423962
- SHBG (sex hormone binding globulin): PMID 22587944, 20025955, 24583407, 20557421, 21950354, 24013633
- FN1 (fibronectin 1): PMID 20202553, 21780372, 21366723, 21366723, 24144005, 24026958
- PRDX2: PMID 22737075, 23785217, 24129059, 24129059, 24225951, 20872890
- IRF6: PMID 20935232, 20473561, 23123269, 20686600, 22875542, 24598860
- ROS1: PMID 21516721, 23198040, 22496410, 25076698, 24590062, 22857151
- SYP: PMID 20429311, 22184836, 20609425, 23080156, 21210145, 20338220
- MINDY3: PMID 21170380, 23910989, 22994608, 21846203, 23290254, 24335844
- IGLL1: PMID 20939693, 23414122, 20549581, 22187034, 20397566, 24064531
- CYREN: PMID 20882632, 24325095, 22202553, 21674618, 22056461, 20429311
- CYGB: PMID 22694209, 22318551, 24413378, 22475150, 21553396, 23565746
- PRSS3: PMID 23391826, 21256664, 22539784, 23339084, 24022122, 21591337
- ALB (albumin): PMID 20957681, 24484773, 23542578, 23603300, 24852851, 24577913
- PSMA7: PMID 22929233, 20411546, 21721574, 20000571, 24188837, 24746560
- RNASEH2A: PMID 23661244, 23818956, 22857151, 20954074, 20580681, 21486217
- CNR2: PMID 21702498, 22383251, 20718492, 19961936, 22548457, 22201038
- SLC52A2: PMID 21120761, 20122767, 22991186, 21985673, 21120760, 19945871
- PRDX1 (peroxiredoxin 1): PMID 22947094, 24878577, 21238499, 24004843, 21723867, 20388487
- VIM: PMID 20202553, 22317894, 21965832, 21075388, 22483550, 22539409
- HMOX1: PMID 22737922, 22737922, 24024137, 24024137, 24632998, 23983896
- CD44: PMID 21888658, 24596390, 24864242, 22119814, 23216644, 24167614
- TSC1: PMID 21878536, 21846942, 22105477, 24019826, 24426787, 22978804
- TACR2: PMID 23625491, 24356721, 21480629, 24416254, 22450373, 22941282
- KIT: PMID 23632879, 21547467, 22184836, 22184836, 21965832, 24398906
- VTRNA1-1: PMID 20832171, 24680883, 19800272, 22302023, 21160085, 21160085
- PGP: PMID 24444819, 23195894, 23554319, 23594134, 24453441, 24605155
- NR4A3: PMID 24668023, 21126870, 20143169, 20362358, 22507904, 24485059
- SLC25A20: PMID 20436930, 19786358, 22564862, 21880016, 22615590, 19655318
- IL1B: PMID 21392568, 20705523, 20658762, 20503470, 20503470, 19264522
- AOX1: PMID 22429467, 21563690, 21428696, 22705828, 22705828, 21705476
- COG3: PMID 20627194, 23725167, 21516079, 24274319, 24614711, 22426079
- CSF2: PMID 24989264, 23964149, 23964149, 21968643, 23124514, 22360699
- DLD: PMID 23747206, 21090290, 20729348, 20737954, 22783623, 23721920
- OPRK1: PMID 23230215, 23861999, 20663033, 22464684, 22913292, 21970808
- EGF: PMID 22359957, 21354048, 22482085, 21368503, 20598354, 22499242
- CDCA7L: PMID 23364887, 23583739, 22344786, 24205040, 20889679, 24002884
- GRM5: PMID 23850200, 21161716, 22386665, 23374867, 23374867, 22037639
- GPX1: PMID 21357637, 20846484, 23033987, 20503477, 21444354, 21732622
- VEGFA: PMID 21396695, 21483581, 22754163, 23025117, 20940453, 22272633
- CFB: PMID 24738832, 24026111, 25026004, 22408975, 23505880, 23757327
- PRCP: PMID 20863005, 22214446, 24381602, 20184224, 21428243, 21215770
- CD68: PMID 23818916, 21764240, 22688293, 19880116, 21806845, 20726912
- PR@: PMID 22847021, 23461188, 24659700, 23399853, 22482085, 22611048
- EDN1 (endothelin 1): PMID 19874873, 19874873, 22820168, 22820168, 20628433, 20628433
- SLC6A3: PMID 22008183, 21459678, 22418057, 23456665, 23850524, 23115414
- DHRS11: PMID 21167142, 22181347, 21299202, 24113812, 21111045, 20650544
- S100A1: PMID 23981086, 23630434, 24501865, 22184836, 21978973, 22688293
- PMP2: PMID 20461249, 20373218, 21153906, 20222056, 24766482, 22782857
- PAH (phenylalanine hydroxylase): PMID 22058023, 22201472, 21791341, 22321025, 24686627, 23343415
- IL27: PMID 23624523, 21873795, 23474800, 23474800, 22246359, 22246359
- AWAT2: PMID 24637651, 20720231, 19815100, 21647958, 21478483, 22923173
- BCL2: PMID 23814558, 23315064, 21034499, 25040984, 21776863, 20218676
- POLD4: PMID 22490213, 20202692, 20529559, 24152609, 20488758, 24024137
- TAS2R62P: PMID 20593485, 21111709, 22223588, 22872141, 22872141, 24634478
- TRAPPC9: PMID 21629894, 22322292, 23075795, 23245301, 21826833, 21497915
- ISYNA1: PMID 20544989, 22786644, 19755140, 22097739, 23220038, 22012771
- SLC25A16: PMID 22560700, 22494595, 23500184, 20831267, 21924356, 24316423
- SLC7A1: PMID 23494125, 23298666, 22325886, 20199186, 21444354, 21732622
- CDKN2A: PMID 24412268, 24436120, 24436120, 24551639, 23571147, 20977897
- POTEF: PMID 22194255, 23040103, 21448682, 21741960, 20477829, 19452334
- GFAP: PMID 22281280, 24341038, 22558613, 21889580, 22373650, 22373650
- AKR1B1: PMID 24211422, 22849540, 23529657, 20625608, 23381774, 23469946
- CBS: PMID 20380373, 21290074, 24948283, 23927609, 24026337, 23359814
- BCAR1: PMID 20384733, 20573167, 20863005, 20184224, 21428243, 21332123
- ARL1: PMID 21317765, 21507934, 21276782, 20586184, 22874434, 22319498
- MTR: PMID 21031508, 24721148, 22813877, 20399559, 24188895, 21823221
- ME3: PMID 24243655, 24532188, 24402766, 23113709, 21535709, 21535709
- ESR1: PMID 21411782, 19525133, 22523206, 20607659, 21378285, 21298022
- HBB: PMID 21452381, 22104379, 20174705, 24661843, 19722825, 21209396
- ATP1A3: PMID 21969615, 24135698, 22208749, 22051188, 22144828, 24053163
- KNG1: PMID 21440596, 24531553, 20036676, 24749982, 24751242, 23123797
- MAPK3: PMID 24535259, 20739576, 20739576, 22204965, 24965996, 22112588
- CASP3: PMID 20448356, 24450492, 22007686, 22718100, 21903398, 20653019
- HRAS: PMID 23618693, 22555094, 22893391, 20627194, 21187522, 21187522
- HEBP1: PMID 22705828, 21880016, 23732109, 23732109, 24075747, 23983896
- GLI2: PMID 20513485, 22034943, 21721923, 20353174, 21454544, 23640483
- AURKB: PMID 21965832, 20854225, 22414726, 23067219, 23701715, 22054645
- GCH1: PMID 22456362, 23313849, 21725499, 23602988, 24657391, 23000099
- AATF (apoptosis antagonizing transcription factor): PMID 21425688, 21239482, 20813206, 23422935, 23422935, 24389509
- ABCA1: PMID 20139313, 20149257, 22558613, 24524846, 20716281, 23115222
- GNE: PMID 20738158, 23957357, 20460762, 21985563, 22943744, 19837149
- CALCA: PMID 23939287, 21673621, 24818494, 22820168, 21071356, 21673449
- SH3PXD2A: PMID 23444168, 20807574, 22333181, 21878536, 24235332, 21909424
- CTRL: PMID 22915796, 20112914, 21876489, 23606616, 23190346, 20176104
- UTP25: PMID 21146987, 20615695, 20859963, 20656778, 23611786, 22751663
- BORA (BORA aurora kinase A activator): PMID 23466531, 20863005, 22214446, 24381602, 20184224, 21428243
- OPTN: PMID 21147603, 20729348, 21631267, 20226236, 23168489, 23474677
- CD8A: PMID 23500782, 20546866, 25018255, 22303469, 24120509, 22403025
- XDH: PMID 24845958, 22670825, 21170563, 20816884, 24492481, 21444354
- TACR1: PMID 21385982, 21385982, 23514787, 23514787, 23754308, 23754308
- PTPRC (protein tyrosine phosphatase receptor type C): PMID 22006186, 23818916, 20854225, 21091080, 21091080, 22499242
- CD34: PMID 23423584, 24715164, 23717203, 20653019, 21424073, 21364958
- MPO (myeloperoxidase): PMID 21370027, 20012824, 24003205, 20181628, 23995409, 20846484
- FEZF1: PMID 21947037, 23962223, 21952841, 24059586, 21655570, 21303663
- APEX1: PMID 22696433, 20143344, 20143344, 21180873, 23251620, 21541882
- LCN1: PMID 19837487, 20558344, 24645494, 20828888, 22994544, 23743623
- HTR4 (5-hydroxytryptamine receptor 4): PMID 20564960, 19837141, 23606797, 21937026, 21937026, 24050112
- CDT1: PMID 22541126, 22863924, 23017599, 20730566, 23800365, 21166805
- FAAH: PMID 21926424, 20590565, 20862299, 21198549, 23069585, 22701012
- HLA-DQB3 (major histocompatibility complex, class II, DQ beta 3): PMID 24084002, 25038705, 24299763, 22758605, 21491598, 21546028
- PLXNA3: PMID 22223465, 21793575, 24556757, 20656778, 20103132, 23157827
- TRPA1: PMID 21371525, 19800272, 24172941, 23219522, 21075522, 20605331
- EPHB2 (EPH receptor B2): PMID 22204965, 20488758, 20214572, 22306747, 22499242, 23602489
- NES: PMID 23364887, 20150367, 21832149, 22395498, 22423570, 22902213
- ATP8A2: PMID 20013313, 19822705, 24493449, 24576483, 20648657, 21981742
- NACC1: PMID 21457776, 20609918, 21937009, 23039888, 21256123, 25033451
- LDHA: PMID 24314243, 20426910, 23580894, 24444448, 21350981, 24370185
- GCK: PMID 23184647, 20723930, 20633633, 22843938, 23335051, 22151117
- GRM3: PMID 21597362, 21235748, 22937151, 21245732, 22971334, 20860833
- PCNA: PMID 19945538, 20109096, 22553536, 23364887, 22692856, 19651500
- SNRPN: PMID 20187457, 22868004, 20513430, 22606460, 20008813, 23345929
- NELFCD: PMID 19922796, 25018255, 22246359, 21307650, 21742965, 22360699
- ALDH1B1: PMID 22803136, 23350201, 24211422, 21276780, 22507541, 23247008
- ALDH1L1: PMID 21641719, 22112411, 22081012, 20094655, 21215736, 21215736
- PPARG: PMID 22051188, 23672050, 24972922, 24066029, 20658762, 25079441
- PGR: PMID 21411782, 22320393, 22523206, 20438296, 21378285, 21298022
